Organism: Homo sapiens
Source: Harmonizome dataset NURSA Protein Complexes
Set type: protein complex
Association: protein-protein complex associations by identification of protein in complex recovered using IP-MS
Measurement: protein complex by immuno-precipitation followed by mass spectrometry

Genes (80):
- ACTL6A (actin like 6A)
- AHNAK (AHNAK nucleoprotein)
- CCT2 (chaperonin containing TCP1 subunit 2)
- CCT3 (chaperonin containing TCP1 subunit 3)
- CNOT1 (CCR4-NOT transcription complex subunit 1)
- CRMP1 (collapsin response mediator protein 1)
- CSTF2T (cleavage stimulation factor subunit 2 tau variant)
- CUL5 (cullin 5)
- DBT (dihydrolipoamide branched chain transacylase E2)
- DCD (dermcidin)
- DDX17 (DEAD-box helicase 17)
- DDX39A (DExD-box helicase 39A)
- DDX5 (DEAD-box helicase 5)
- DLAT (dihydrolipoamide S-acetyltransferase)
- DLST (dihydrolipoamide S-succinyltransferase)
- DNAH1 (dynein axonemal heavy chain 1)
- DSP (desmoplakin)
- EEF1A1 (eukaryotic translation elongation factor 1 alpha 1)
- EFTUD2 (elongation factor Tu GTP binding domain containing 2)
- EIF4A2 (eukaryotic translation initiation factor 4A2)
- FHL3 (four and a half LIM domains 3)
- FHOD3 (formin homology 2 domain containing 3)
- FLNA (filamin A)
- GCN1 (GCN1 activator of EIF2AK4)
- GTF2I (general transcription factor IIi)
- GTF2IRD1 (GTF2I repeat domain containing 1)
- GTF3C5 (general transcription factor IIIC subunit 5)
- HECTD4 (HECT domain E3 ubiquitin protein ligase 4)
- HNRNPM (heterogeneous nuclear ribonucleoprotein M)
- HSP90AA1 (heat shock protein 90 alpha family class A member 1)
- HSP90AB1 (heat shock protein 90 alpha family class B member 1)
- HSPA1B (heat shock protein family A (Hsp70) member 1B)
- HSPA2 (heat shock protein family A (Hsp70) member 2)
- HSPA5 (heat shock protein family A (Hsp70) member 5)
- HSPA6 (heat shock protein family A (Hsp70) member 6)
- HSPA8 (heat shock protein family A (Hsp70) member 8)
- IGFBP3 (insulin like growth factor binding protein 3)
- ITGB1 (integrin subunit beta 1)
- LMNA (lamin A/C)
- MAD1L1 (mitotic arrest deficient 1 like 1)
- MATR3 (matrin 3)
- MED30 (mediator complex subunit 30)
- MKI67 (marker of proliferation Ki-67)
- NBAS (NBAS subunit of NRZ tethering complex)
- NIBAN3 (niban apoptosis regulator 3)
- NOMO3 (NODAL modulator 3)
- NSUN2 (NOP2/Sun RNA methyltransferase 2)
- NUMA1 (nuclear mitotic apparatus protein 1)
- PARP1 (poly(ADP-ribose) polymerase 1)
- PCBP1 (poly(rC) binding protein 1)
- PCMT1 (protein-L-isoaspartate (D-aspartate) O-methyltransferase)
- PCMTD1 (protein-L-isoaspartate (D-aspartate) O-methyltransferase domain containing 1)
- PDHX (pyruvate dehydrogenase complex component X)
- PFKP (phosphofructokinase, platelet)
- PGAM2 (phosphoglycerate mutase 2)
- PNPLA7 (patatin like domain 7, lysophospholipase)
- PRKD2 (protein kinase D2)
- PTBP1 (polypyrimidine tract binding protein 1)
- RAB33B (RAB33B, member RAS oncogene family)
- RAD50 (RAD50 double strand break repair protein)
- RFC5 (replication factor C subunit 5)
- SCN11A (sodium voltage-gated channel alpha subunit 11)
- SEC31B (SEC31 homolog B, COPII component)
- SEPTIN9 (septin 9)
- SFPQ (splicing factor proline and glutamine rich)
- SLC29A4 (solute carrier family 29 member 4)
- SMARCC2 (SWI/SNF related BAF chromatin remodeling complex subunit C2)
- SPTB (spectrin beta, erythrocytic)
- TAPBP (TAP binding protein)
- TARDBP (TAR DNA binding protein)
- TOP2A (DNA topoisomerase II alpha)
- TPR (translocated promoter region, nuclear basket protein)
- TPX2 (TPX2 microtubule nucleation factor)
- TRIP13 (thyroid hormone receptor interactor 13)
- TUBA3E (tubulin alpha 3e)
- TUBB (tubulin beta class I)
- TUBB2A (tubulin beta 2A class IIa)
- TUBB4B (tubulin beta 4B class IVb)
- TUBB6 (tubulin beta 6 class V)
- TUBB7P (tubulin beta 7 pseudogene)

Gene set: BL2256 (PRKRIR)
